Organism: Drosophila melanogaster
Source: FlyEnrichr library Anatomy GeneRIF
Set type: genes linked to the term through PubMed papers that mention both

Genes (27):
trr, Delta, eve, N, tn, pod1, G9a, mbl, wg, Nep2, amx, SPARC, Arc1, CanA1, Nep1, Nep3, hb, 192347, org-1, Hand, tup, Nedd4, Galk, Nep4, dpp,
mir-1, aop

Gene set: circulatory system
